Organism: Mus musculus (genes given as human orthologs)
Source: Harmonizome dataset MPO Gene-Phenotype Associations
Set type: phenotype
Association: gene-phenotype associations from phenotyping studies of knockout mice
Measurement: association by various assays depending on phenotype

Genes (23):
CD40LG, CD74, CD8A, ELK4, FAS, FYN, HLA-DMA, IL2RB, IL6ST, ITK, LAT, LCP2, PRKCQ, PTPN2, PTPRC, RASGRP1, THEMIS, TNFRSF11A, TNFRSF25, TNFSF10, TOX, VAV1, ZAP70

Set: abnormal t cell selection
any anomaly in the process through which T cells that express T cell receptors that are restricted by self MHC protein complexes and tolerant to self antigens are selected for further maturation (Mammalian Phenotype Ontology, MP_0004917)
Link: http://www.informatics.jax.org/searches/Phat.cgi?id=MP:0004917
